Disease: hypophosphatemia
Species: Xenopus tropicalis
Database: Alliance of Genome Resources disease annotations
Description: A phosphorus metabolism disease that is characterized by hypophosphatemia and the symptoms of osteomalacia including bone pain, skeletal deformities and osteoarthritis.
Identifier: DOID:0050336
Synonyms: hypophosphatemias
Parent terms: is a phosphorus metabolism disease
Child terms with annotated genes: hypophosphatemic nephrolithiasis/osteoporosis (4); Hypophosphatemic Rickets (7); Familial Hypophosphatemia (7)
Evidence codes: IEA electronic annotation

Associated genes (2):
- fgf23 (fibroblast growth factor 23, gene 1): implicated via orthology, IEA based on FGF23 (Hsa)
- fgf23.2 (fibroblast growth factor 23, gene 2): implicated via orthology, IEA based on FGF23 (Hsa)

Further genes annotated to more specific terms (9):
nherf4, nherf1, slc34a3, fam20c, phex, pdzk1, fgf2, nherf2, clcn5
